Set: regulation of mitotic sister chromatid segregation (GO:0033047)
Species: Caenorhabditis elegans
Database: WormEnrichr library GO Biological Process AutoRIF Predicted zscore
Set type: genes predicted for the term from their co-expression with genes already linked to it

Genes (200):
aap-1, act-2, ani-1, apc-1, apr-1, ari-1.4, aspm-1, athp-1, athp-2, attf-2, B0205.1, bath-2, bltp-2, bmk-1, brc-1, brf-1, bub-3, C08F8.3, C49F5.6, C50B6.3, C50F2.2, capg-1, capg-2, ccep-97, cdc-5L,
cdk-1, cdl-1, cdt-1, cdt-2, ced-9, cfp-1, chk-1, citk-1, citk-2, cku-70, clsp-1, ctf-4, cyb-1, cyk-4, dcr-1, div-1, dna-2, dnsn-1, dog-1, drsh-1, dscc-1, dsh-2, dut-1, efl-1, emb-5,
ergo-1, eri-1, F12F6.1, F46B6.5, fcd-2, fzy-1, gei-6, gld-3, glp-1, gon-4, gsox-1, H04D03.2, hat-1, hcf-1, hcp-1, hcp-2, hcp-4, hcp-6, hel-1, him-1, hira-1, hrpf-2, hsr-9, htz-1, icp-1,
ints-7, isw-1, jhdm-1, kle-2, klp-19, knl-1, knl-2, lag-1, let-418, lex-1, lin-35, lin-53, lin-54, lin-65, lsd-1, mbtr-1, mcd-1, mcm-10, mcm-2, mcm-3, mcm-4, mcm-7, mel-28, mes-4, mig-5,
mip-2, mog-1, mre-11, mrg-1, mtr-4, mut-7, nasp-2, ndc-80, nefr-1, nfi-1, nmy-2, nop-1, npp-10, npp-14, npp-15, npp-21, npp-3, npp-5, npp-6, npp-8, orc-1, orc-4, pash-1, pbrm-1, pcmd-1,
pcn-1, phf-10, pig-1, plk-1, pola-1, pold-1, pole-1, pqn-59, pri-1, prp-19, prp-8, rad-50, rad-51, rae-1, rcor-1, rfc-1, rfc-3, rga-3, rha-1, rif-1.1, rnr-1, rod-1, rpb-3, rsa-2, sas-6,
scc-1, scc-3, set-21, sftb-1, sin-3, skp-1, smc-3, smc-4, smc-5, smc-6, smgl-2, smrd-1, sna-2, snpc-4, spd-2, spdl-1, spt-16, stip-1, sumv-1, sup-17, swsn-2.2, swsn-4, swsn-6, swsn-7, swsn-9,
T05F1.2, T07F8.4, T19H12.2, T24D1.2, tam-1, tba-1, thoc-2, tim-1, top-2, trcs-2, ubr-5, ulp-2, unc-59, usp-48, wapl-1, wdr-5.3, wee-1.3, xpo-1, Y119C1A.1, Y34D9A.3, zen-4, ztf-18, ztf-8, zyg-12, zyg-9
